# Abnormal proximal femoral metaphysis morphology

Organism: Homo sapiens
Source: Human Phenotype Ontology gene annotations

An anomaly of the metaphysis of the proximal femur (close to the hip).

Genes with this phenotype in their diseases (1):
- COL10A1 (collagen type X alpha 1 chain): Metaphyseal chondrodysplasia, Schmid type (ORPHA:174, very frequent); Schmid metaphyseal chondrodysplasia (OMIM:156500)

Further genes annotated to more specific terms (8):
CFAP410, CSPP1, DNAJC21, KIAA0586, SBDS, SRP54, TRPV4, UFSP2

Identifier: HP:0006431
Synonyms: Abnormal wide portion of innermost thighbone; Proximal femoral metaphyseal abnormality
Parent terms: is a Abnormal femoral metaphysis morphology
Child terms with annotated genes: Proximal femoral metaphyseal irregularity (8); Wide proximal femoral metaphysis (1)
